positive regulation of triglyceride lipase activity
Homo sapiens, Harmonizome dataset GO Biological Process Annotations

Any process that increases the activity of triglyceride lipase. (Gene Ontology, GO_0061365)

Link: http://amigo.geneontology.org/amigo/term/GO:0061365
Set type: biological process
Association: gene-biological process associations from curated gene annotations
Measurement: association by literature curation

Genes (10):
ABHD5 APOA1 APOA5 APOC2 APOH GPIHBP1 LMF1 NR1H2 NR1H3 PNLIP
